Organism: Homo sapiens
Source: Harmonizome dataset Pathway Commons Protein-Protein Interactions
Set type: interacting protein
Association: protein-protein associations from low-throughput or high-throughput protein-protein interaction data
Measurement: association by data aggregation

Genes (1813):
RCBTB1, CDC73, NMT1, ACADVL, ACTR1B, EZR, MTDH, WASHC3, DDX46, RPS12, RHEB, H2BC7, APRT, ACO2, AGPS, FDFT1, CNOT1, NUP133, TSLIG3A, ABCF1, HBG2, PLEK2, KRT8, VSNL1, XPO4,
GTF2I, COPS6, TOR1AIP1, APOE, MDH1, KRT6C, TRIM28, RUVBL1, ILK, RPS11, RBM22, RDX, HELLS, NOP9, S100A11, CST4, NDUFA9, IQGAP1, MPP1, CNN2, SYNE1, DNM2, EIF4G3, DTYMK, KRT10,
WASF2, TAGLN2, POLD2, DECR2, MRPS6, KCNJ11, RPL32, RAP1B, SPTAN1, NDRG1, NECAP2, NOMO2, EXOSC9, SF1, CUL4A, TAF15, RPS23, GFAP, WASF1, H2BC3, HSPA1B, EPDR1, MGME1, SSR4, CAPG,
KRT9, TARS1, VCP, UBE3C, STAU1, KAT5, NPEPPS, PDLIM5, HNF1A, KRT13, IGHM, AP2B1, ARF6, SAR1A, DNAAF5, EEF1A2, SNX3, TIAL1, IDH2, RAC2, NDUFV2, NOA1, ACSM3, ITGB4, RPL29,
SLC25A24, ALYREF, IK, H2AC14, MYH9, SEC61B, ANXA4, STON2, RAP2B, NUP155, ACSL4, MSN, RPA3, EEF1D, KCNAB2, SIN3A, DDX5, NAP1L1, DHX29, P4HB, TIA1, MED14, LIG4, SMARCAL1, H2AC20,
ERI1, LDHB, RPL13AP3, TAF1, COG1, TBC1D4, MAP1S, SLIRP, AFDN, LARP4B, PSMD11, PIP4K2C, BASP1, SCRIB, TGM2, ACTR2, FMR1, KRT6B, NUDT1, DYNC1LI1, KHDRBS1, FLG2, STARD10, PLOD3, MACF1,
RTN4, CSTB, LARP4, S100A16, ERLIN1, CBR3, GVINP1, APOL2, UBE2M, H2AC25, GTF3C4, H2BC15, ASF1A, CCT2, PUM1, RSL1D1, CSTF3, RPP38, RPS19, FXR1, MACROH2A1, IFI16, COQ8A, NACA, SMAP2,
ACAD9, NUDT21, ZC3HAV1, EIF3I, HIP1R, PHACTR4, KRT24, HNRNPH3, TMEM33, SLC25A12, XPO7, ARFGEF2, VDAC1, SERPINB3, TMED10, STAT3, RPS14, PGK1, HLA-H, PLLP, RPN2, NDUFA5, UBQLN2, RPS7, POLD1,
S100A9, ASAH1, DECR1, CYFIP2, RAB7A, ITGAV, HSP90AA2P, PCK1, LSM3, TXNDC5, DRG1, SF3B4, POLRMT, CAPZA2, GTF2B, TPD52L2, PRRC1, DHX9, NXF1, GET4, U2AF1, NAT10, H1-0, ECT2, RBM42,
ATP5F1A, HNRNPD, TGM1, RFC2, EIF3A, AMPD1, WDR5, LGALS3, LSM6, RPL18A, PPIA, RPS28, EIF4B, NOB1, RPL26L1, ACTA1, SNAPIN, CAD, ARL2, BCLAF1, H2AJ, GTPBP4, TUBB3, PLXNB2, BCAP31,
CASP10, NBR1, CDC42, LRRC47, WASHC4, H2BC5, BUD23, GYG1, PRDX6, MCM2, HPSE, RBM3, TUBB2A, IARS2, KLC4, XPO5, NIF3L1, PGAM1, H2AZ2, RPS15A, RECQL, SLC25A11, G3BP2, SYK, SERPINB6,
LGMN, PPP2CA, ARPC4, EXOSC6, ITGA6, CELF2, GPC6, H2AC1, TRMT61A, SRSF3, ALDH8A1, BAG6, TRAP1, RPL36AL, COPS7A, HSPB1, PDCD6IP, EIF3K, DDX55, LCP1, TUFM, ATP6V1B2, FKBP1A, EBNA1BP2, ARF5,
ATIC, STBD1, RBM15, BCCIP, CCAR1, FERMT3, FLNC, AIMP2, DYNC1LI2, CLTA, FLCN, PRDX4, RPS15, RPL24, GSK3B, AP3B1, CUL2, HNRNPH1, RBM26, CWF19L1, CALU, COPZ1, DGAT2L7P, FTSJ3, HMGA1,
KRT6A, RPL12, NDUFS3, PI4KA, HSD17B10, TK1, SEC24C, RPS5, OTUB1, HBG1, YWHAE, DYNLL1, TRMT112, PARP1, DLD, GSTO1, VAMP8, SLC25A1, ACOT13, PDAP1, INPPL1, CPSF2, IGKV1-5, LRRC57, VPS35,
MARK2, HSPE1, SRSF4, APOBEC3B, PTGS2, YBX1, S100A2, VASP, PTPN9, SEC24A, SERPINB1, NADSYN1, ABAT, SLC25A22, EFHD2, GALK1, ANK2, ATP2A2, FKBP4, EPB41, GNB2, ANP32B, PAFAH1B2, SNRPC, RPS4Y1,
TLN1, OXSR1, PRRC2A, QPCT, PUS7, FSCN1, CRYBG1, SDHA, RPL27, RIGI, PFN1, PFKP, RPN1, CDK4, AIFM1, YTHDF3, RPS24, ANXA5, RPSA, ACTB, ARPC3, MROH1, CIRBP, HNRNPA1, SLC25A13,
CPOX, NIPSNAP2, SRSF6, ATP1A1, SNRPD2, VAC14, SERPINH1, SNRPA1, KHSRP, CNDP2, FIS1, MTHFD1L, KRT77, CAPZA1, MAP2, SEC24B, GOLGA7, PRDX3, FCSK, ELAVL1, PPA1, KARS1, RPL11, MACROD1, KRT14,
UQCRC1, KCTD12, CLINT1, GFM1, PCCA, PDXK, CSNK1A1, SORBS1, CCT7, STX4, YES1, AKR7A2, KIDINS220, HNRNPUL1, MYBBP1A, RPS20, SCAP, CHCHD3, PRKCA, ACD, MAP7, NUSAP1, SARNP, HDAC5, RPL38,
VPS51, PRPF38B, RALA, PRPS2, NUP210, ACTR3, KYAT3, CALM1, ARF1, RPA1, RTCB, XRN1, PABPC4, H1-4, AIP, EIF4G1, RPL23A, TPR, MAPK1, AXIN1, RAB33B, EIF5A, CLIC1, CORO1C, RPLP2,
GEMIN5, DDX3Y, ANXA7, MYH14, USP39, ERAP1, THOC1, DPM3, TPM4, NCBP1, RPL19, IFIT5, SMARCA4, HNRNPH2, MRPS9, MYO18A, RNMT, GBE1, CLIC5, TRIM21, RBM39, LAD1, RPL8, STX3, PELP1,
CARM1, DSP, UBE2N, NUMA1, PHF5A, NPLOC4, SUPT4H1, PLCB3, MAPK8, RANBP1, INPP4B, H2BC17, IGKC, SAMHD1, PAICS, STMN1, SMARCC1, TF, CCT4, SRSF1, HNRNPA3, RPL37A, CPSF6, KPNA2, FLOT2,
HMGB1, LGALS7B, TRIM25, ELMO1, ACBD5, VDAC2, SERBP1, NOP56, PRPF39, H1-3, RAB11B, NASP, DNAJC10, PGD, EIF4A3, TFAM, SUMO2, EPPK1, CDH1, SETD3, DHX8, DUS3L, SEPTIN2, HACD3, CAVIN1,
PECR, ANKRD17, ATP5PO, YWHAB, CORO1B, EML4, PSMD12, PNP, RBMXL2, SRI, MRPS31, AHSG, COBLL1, NUP205, SLC2A1, COPS4, SDCBP, YWHAH, PTGFRN, PRPH, CBX3, TRIM29, CLNS1A, EIF4A1, PPP5C,
TTC39B, PPP2R2D, AGL, CHD4, ACSS2, ERP29, CALR, PABPC1, KRT19, CBL, UBE2L3, ECPAS, BRIX1, SPTLC1, BCKDHA, NEK9, DNAJB1, CTSD, MRM1, NIPSNAP1, KRT5, PMVK, CASP3, RAB39A, LSM14A,
CSNK2A1, PRPF8, NAT1, FAR2, PFKL, USO1, SOX15, RPL23, APOBEC3C, CYCS, PPP1CC, H2BC12L, CDK2, CPNE1, STIP1, PUS7L, TRA2A, SH3GL2, HNRNPM, NOP53, ADAMTSL4, KAT2A, EIF3C, DBN1, RPS6KA1,
ITSN2, MAP4, HSPA9, DNMT1, TENM3, SMCHD1, RAN, IPO4, EIF5, HNRNPUL2, QARS, SNRPB, MARCKS, GRWD1, RPS3A, RAVER1, RPL18, CCDC22, MVB12A, LAP3, PRRC2C, GSTP1, POT1, SMAP1, COPA,
NELFB, PTPN23, ACTA2, PRMT1, TMOD3, HKDC1, PLOD1, PPIL4, TP53, PSMA2, CCT5, COLGALT1, MCM6, ARHGDIB, AKAP1, HNRNPR, EEF1A1, AHNAK, EXOSC5, CHMP2A, PDIA4, PTCD3, GLS, TFB2M, ACLY,
ATG4B, HEATR1, MRPS18B, RPL22, SLC3A2, HNRNPK, NME1, RUVBL2, FEN1, NONO, VTA1, RCN2, RPL36A, PPL, DOCK5, ATXN2L, GABARAP, POLR2B, DNAJC7, CKB, MRPS27, CNP, POF1B, SRP14, TTC9C,
SRP54, ASNS, COL17A1, VPS4A, IGF2R, TSLIG3B, AGO2, XRN2, ANXA6, CUL3, BUD31, KRAS, MRPL13, TFG, RPS26, RPL17, RBM14, GLUD2, PTPN1, SERPINB2, ACSL5, TFRC, SNRNP200, DDX1, ITGA2,
GART, AP3D1, SRM, GSTK1, ETF1, CAPN1, NAPA, SMG1, GLUD1, RASAL3, MEMO1, LSM1, H3-3A, DTD1, STOM, NUP93, CPSF1, RAP2C, TMEM214, NEDD4, RARS1, IGHG1, NAGK, PDCD5, GTPBP10,
ILF2, RAB1A, GOT1, TMX1, CSDE1, SNRPD1, SRSF9, TUBA1B, CNOT9, ANXA1, XPO1, MRPS2, ARHGAP8, MARCKSL1, HSP90AA1, LTN1, EFTUD2, USP15, AP1G2, WDR11, PHGDH, DDX39B, U2SURP, COPG1, KBTBD6,
LSM2, MAX, ITGA3, PPP1CA, NOLC1, ATP5F1B, H2BC21, YBX3, MRPS11, YAE1, NUP160, RBBP4, LSM14B, KIF2A, DDX3X, PPP1CB, TUBA1C, AP2M1, MYO1B, PSMD1, FAU, AGR2, NSUN2, SCAF11, PPP2R2A,
EIF3G, STAT5B, GAPDH, KPNB1, CD2AP, MYC, RPL3, SF3A1, SRSF11, YTHDF2, ARF3, NANS, KEAP1, FUBP3, FNTB, ILF3, CTNND1, LUC7L, COPS3, RPS2, NHP2, PRKDC, YWHAZ, RAB15, LMNA,
CAPNS1, AP3S1, TP53I3, PRXL2A, RPS21, PKM, COMMD5, UHRF1, TUBB6, STX7, AIMP1, IGHA1, PDCD6, RPL6, FIG4, GAR1, VCAM1, RBM19, RPLP1, RTRAF, C18orf32, UBAP2L, EIF5A2, BROX, CFAP410,
PTGR3, EIF5B, GTF2E2, DDX54, RAB8A, PGAM5, NUP107, MIF, S100A10, MOGS, TRMT6, IFRD1, FAM120A, PSME3, POLR2I, SSB, CCT3, TOX4, ESYT2, DAB2, RBMX, API5, SFXN1, SLC25A6, PAXIP1,
SARS1, DUSP23, RFC4, H2AC6, LYZ, MBNL1, RPL35, HNRNPL, KRT17, TIMM9, GLRX3, SEPTIN9, ARF4, ARHGEF1, COPG2, FTO, DLAT, UBXN1, NARS1, PRKAR1A, CLDN3, FASN, TOP2A, GABARAPL2, CANX,
EEF1AKMT3, RPL28, STRN3, ACADM, CAND1, XRCC6, ALDOA, BABAM2, PNO1, ALDH9A1, PSMB5, ARHGAP1, NAP1L4, HEXIM1, ALKBH5, DDX18, PSMA1, PLK1, TFPI, RPL5, PCBP2, RCC1, MRPS18C, PTPN11, TPT1,
TPI1, TERF1, DARS2, TMEM160, COPE, SRSF2, HK1, LLGL2, PSMA4, SNX2, LARS1, CDK5RAP2, CTPS1, DNAJA1, RPS18, TUBA4A, STAT1, C11orf58, PRKG1, UCK2, SNRPE, HYOU1, PEG3, ACTN4, EPB41L2,
FLNB, ERLIN2, FBXO6, C11ORF48, SF3B1, SFN, NSF, AKR1C1, ABCC9, PDIA3, SRP9, POLR3A, STRAP, YWHAQ, PLEC, XPOT, YME1L1, MSH2, CLIC2, PDHA1, PCBD1, MAPK3, DSG1, KRT3, AUH,
GYS1, IGF2BP3, VPS28, CALML5, NDUFS1, ACTG1, ATP6V1H, KNTC1, APMAP, FERMT2, GARS1, RPS29, PDZD8, RPP30, HPRT1, SCCPDH, DNAJC9, PSMD2, RACK1, KLC1, AGO1, QKI, FAM91A1, RPL26, TKT,
FASTKD2, NME2P1, DCTN2, HNRNPAB, GPN1, BAG2, CTSH, PIP, SLK, ANXA2, RPS6, PYCR1, B3GAT3, PLAA, THRAP3, MRTO4, PSMA6, PCK2, DNM1L, ATF2, SDHB, WBP2, EIF3D, ATP6V1A, VARS1,
TIMM44, VCL, ASPH, U2AF2, MYO1D, ALDH18A1, POLR2C, RALY, C19orf53, PRKCI, CACYBP, CDK1, RAB14, G3BP1, NUP214, PDHB, BYSL, ACTBL2, EIF2S2, MYH11, TCERG1, DDX47, RFC1, CYTH1, MYH10,
ACAA1, SUB1, IPO5, SEPTIN7, ATP5ME, BLVRB, RPS27, PSMD13, H1-10, EEF1G, LGALS4, CYFIP1, CNBP, KRT7, SEC22B, CAPRIN1, COG6, LMNB1, RHOC, IDI1, POLR2E, VTN, UBA1, MAGED2, DKC1,
H2BC14, MYL6, EPS15L1, PSMG1, ACTG2, PA2G4, EPN1, PTGES2, DCPH1, HSPA8, PTBP3, RPL30, RPS13, ADD3, RPL7A, WDR45B, RPL13, LIG3, LSM7, MPHOSPH10, VPS26A, TPD52, PBXIP1, PPID, RPS16,
JUP, RHOG, CLTCL1, HSPA5, GRPEL1, KIF2C, PRPF3, PITPNB, MRPS23, TPM1, NSRP1, COPS2, WDR36, NCOA7, PAFAH1B3, SND1, PPIB, DHX15, CDC42BPB, PRKAR2B, MRPS34, SPATS2L, RBBP6, MRPS14, ZRANB2,
TOMM34, COG4, ZW10, MSH5, S100A7, TYMS, FNTA, TMOD2, SUPT16H, IARS1, DDX42, CCDC88C, DIAPH1, TCP1, CFL1, GDI2, H1-2, ECH1, PDF, PSPC1, GUF1, EIF3F, HSP90AB1, ESYT1, CYP2C8,
C1QBP, POTEE, NCLN, TINF2, NQO1, MOV10, NSDHL, VAPA, SEC31A, CD81, ACAT1, PLS1, KRT75, DIS3, SRSF7, PSMB3, ENO2, NOP14, TMPO, RABL6, EIF3H, RBM34, EIF3B, UBQLN1, EIF2S3,
RO60, LDHAL6B, HSPD1, FARSB, UBC, PPIL1, LDHAL6A, ALB, H2BC12, NAA38, FBL, DAGLB, GABARAPL1, RNF2, RRP12, CPT1A, CYTH3, BPNT1, H1-5, SF3B5, MDN1, PPIH, PTCD1, A1CF, RAB10,
NTPCR, ARRB1, KRT76, ATG3, DAP3, SSBP1, DDX17, POLD3, YWHAG, SRP68, PSMA3, TOP1, GMPS, NPM1, PNN, SENP3, PWP1, RPL34, HSPA7, POLDIP3, PFKFB2, USP7, YTHDC2, MRPS35, PRPF19,
NUFIP2, OSBP, SNAP23, H2BC13, H2BC18, PTER, CSTF2, RALB, SHMT2, LETM2, SART1, SEC23A, HSPH1, PGM3, DYNC2H1, PIK3R2, SEC23B, MYL6B, TUBA1A, LGALS3BP, MCM4, ACACA, TSLIG2, ACSL3, PRKCB,
FGFBP1, GDI1, IGHG2, SMS, CHMP4B, CMYA5, BZW2, PRKAR1B, SNRPD3, SLC25A5, POLR1C, GSR, CHCHD1, DDX50, RANBP2, RPTN, RCC2, IPO7, NUCLEOLIN, G6PD, CYP4Z2P, SRPK1, MSH6, DIMT1, PIGS,
GPA33, HDHD5, FIP1L1, MYG1, PTGES3, TUBA3C, SRRT, HDLBP, SNRPB2, DDB1, HSP90B1, PIN1, OLA1, MYL4, GNAI3, RFC3, UQCRC2, NELFE, TBL2, PKLR, SEPTIN11, MAPK13, PHLDB1, PPP2R1A, VPS45,
AK2, ANP32A, GLMN, HNRNPDL, NAA15, MATR3, CKAP5, RFC5, TACSTD2, AP2S1, NAPG, ALDH2, CLTB, PLS3, RPS9, PABPN1, SMU1, LARP1, DARS1, DHX30, KRT2, TUBB4B, TSPAN8, PKN2, TNPO1,
PSMA5, CDC5L, LRRK2, PCM1, NRF1, SAFB2, ERO1A, MPO, ZCCHC8, PDS5A, MYL12B, AFG3L2, RPS4X, CTTN, CD9, EXOC4, RBM27, ACTN1, PFDN2, AKT1, GCDH, PRDX1, PLCD3, TRMT61B, BMP2K,
KIF5A, ADD1, PFKM, RNH1, MYL12A, LONP1, LSM12, PUF60, CAPZB, GPI, FUBP1, ACTC1, POLR2H, FN1, H4C6, AKAP7, MRPS28, PSMC3, GP1BB, MYL1, RPS25, MYO6, TPM3, PRDX2, TCEA1,
SNRPF, H2BC26, DSC2, MCCC1, CELF1, NUDC, HADHA, KYNU, RPRD1B, LRRFIP1, LGALS1, RAC1, CYC1, PRPF31, KIF5B, HP1BP3, PCNA, H2BC9, RPL13A, MYO1C, LUC7L2, H3-4, ATP5MG, HNRNPF, MRPL43,
COASY, ITGB1, GNB1L, COPS5, TMEM109, HIP1, KANK2, ACTR1A, EIF4H, CAMK2G, LRPPRC, CLTC, ESD, ITGA4, ACOX1, WNK1, HNRNPA0, COXFA4, PSMC1, PSMC6, TBC1D15, EHHADH, FANCI, RPL37, RAE1,
H2AC7, KRT82, UTP18, PPT1, HEXIM2, AARS1, AP1B1, PKP1, GNE, DBR1, WASHC2C, WDR1, SUMO3, PSMB1, H2BC11, PSMD6, MCM7, SERPINB13, VIM, EEF2, SCP2, DYNC1I2, NUP88, KRT4, H2AC12,
XAB2, RAB5B, IGF2BP1, H2AC13, SF3B2, DAZAP1, DYNC1H1, SNX5, PRPF4, NSMAF, CDK5, CES2, DPY30, EPCAM, BUB3, GANAB, DOCK1, XRCC5, HUWE1, NDUFA2, GNPAT, BSG, RAB6A, NDUFB4, CAT,
MYO1F, PKP3, FARSA, AHCY, HNRNPA2B1, EMD, MICU1, MED1, ARCN1, SAR1B, HSDL2, ACP1, MRPL19, SDAD1, EIF2S1, HBA2, RPS4Y2, HEBP2, HMGB2, CSTF1, MCM5, SQOR, CS, TTLL12, HSPA6,
PSMD5, AQR, CBR1, EWSR1, HMGB3, RAB35, ANKHD1, CCT8, AP2A2, MDH2, H2AC4, DOK1, IQGAP3, RBM4, CKAP4, SFPQ, MYDGF, KRT1, ANXA11, PSMD9, TRMT2A, H2AC19, NME2, DES, SGTA,
UNC45A, EEF1E1, RPL14, ISG15, LRBA, RPS10, RPL10L, SF3A3, PLA2G4A, HSPA1L, UPF1, ARHGEF2, FH, POP5, UBL5, FGFR1, ST13, PDE4DIP, SET, HSPG2, VDAC3, PEG10, SYMPK, HSPA4, AP2A1,
RPL35A, COPS8, SMARCA5, HADHB, SART3, YARS1, SIPA1, NCKAP1, PYCR2, DDX6, UBA52, EIF3L, POTEF, KRT31, IGF2BP2, RAB2A, PTBP1, NOP58, ATP5F1C, CSK, F7, GRB2, EXOSC4, WDR77, EPRS1,
EDC4, RPLP0, XRCC1, ENO1, DCD, DSTN, PUS1, ZC3H4, EIF4E, LYPLA2, TKFC, IDH1, APEX1, RPL10A, RPL7, PRPF6, PFN2, CD46, ALDOC, SGPL1, SLC25A4, COPB2, ATP6V1C1, EEF1B2, RAB11A,
TNPO2, ARL1, GALE, ZYX, RPL36, HSD17B4, PSMC5, TNRC6B, RPS8, HNRNPU, ZNFX1, EHD1, RRAS, RPL21, SLC25A3, HLA-B, UGDH, YARS2, RPL27A, CUL5, RPL4, IQGAP2, COMT, RPL31, LSM4,
TUBG1, RBM12, SNRPG, EEF1A1P5, RNASEH1, AKAP9, MAPRE1, OPA1, KRT16, FLOT1, IST1, RAB21, MCCC2, PRKAR2A, RPS17, LIMS1, PDCD10, SRPRB, MYO1E, ARHGEF7, ST13P4, ATP6V1E1, RAB2B, GSN, SNRNP70,
TXN, PPIF, LRRC59, FNIP1, PPP2R2B, SNRPA, HDAC1, SERPINB4, LBR, HNRNPLL, SYNCRIP, UPF2, MARS1, ATAD3A, CPSF7, VPS4B, EPS15, COX6C, LAS1L, RPA2, CYTH2, MMS19, SNU13, PGAM2, RANGAP1,
HBZ, PGM2, SQSTM1, RPL10, PSMG2, SUPT5H, CTNNB1, PLIN3, PSMB2, CCT6A, HTATSF1, PRMT5, PHB2, ATP5PB, EMG1, COPB1, TRA2B, PSMA7, TRAPPC3, DHX16, DDX21, MTREX, BOLA2, SF3B3, ATP2A3,
NUDT4, TALDO1, PDIA6, FUS, RAB5C, PYGB, PHB1, CMBL, PRDX5, OAT, NHERF1, UBE2O, PALM2AKAP2, LYAR, PCCB, PCMT1, MTHFD1, EHD4, DUT, MTHFD2, HADH, CALD1, TUBB1, ZWILCH, ERH,
NCAPG, MX1, ITGA5, LYPLA1, GNAI2, PSAT1, CSNK2B, ETHE1, HBE1, CRKL, PRKD1, HK2, H3C15, HLA-A, REPS1, SSRP1, CAP1, TEX10, RPL15, MINPP1, ALDH1B1, CPSF3, POLR2A, BZW1, SNX1,
ANXA3, AKAP11, FLNA, GCN1, SORD, CBS, H3C2, ABCE1, ZNF787, SELENBP1, KRT18, SRP72, PPP1R10, UBE2E2, PSMB6, IMMT, TUBB, EIF3E, SRSF5, S100A8, DDOST, CSE1L, TBC1D2B, TARDBP, COPS7B,
HNRNPC, CTSA, RARS2, RSU1, ASB9, STXBP5, ATG7, USP10, PICALM, IMPDH2, ABO, MCM3, AGFG1, ETFA, CD44, RANBP6, FANCD2, GET3, NFATC2IP, ADAP1, ALDH3A2, EIF3M, PES1, RPS3, SPTBN1,
TUBB8, RAB5A, SF3A2, STXBP3, LASP1, AKAP5, EIF4G2, ZC3H15, SLFN5, PCBP1, SREK1, TIMM50, ANPEP

Set: LDHA
lactate dehydrogenase A. The protein encoded by this gene catalyzes the conversion of L-lactate and NAD to pyruvate and NADH in the final step of anaerobic glycolysis. The protein is found predominantly in muscle tissue and belongs to the lactate dehydrogenase family. Mutations in this gene have been linked to exertional myoglobinuria. Multiple transcript variants encoding different isoforms have been found for this gene. The human genome contains several non-transcribed pseudogenes of this gene. [provided by RefSeq, Sep 2008] (NCBI Entrez Gene Database, 3939)
Link: http://www.ncbi.nlm.nih.gov/gene/3939
